Organism: Homo sapiens
Source: Human Phenotype Ontology gene annotations

Genes with this phenotype in their diseases (170):
- ACBD6: neurodevelopmental disorder with progressive movement abnormalities (OMIM:620785, 1/45)
- ACSL4: Alport syndrome-intellectual disability-midface hypoplasia-elliptocytosis syndrome (ORPHA:86818, frequent)
- ADAMTSL1: Microcephaly-facial dysmorphism-ocular anomalies-multiple congenital anomalies syndrome (ORPHA:521445, frequent)
- ADNP: ADNP-related multiple congenital anomalies - intellectual disability - autism spectrum disorder (OMIM:615873, 1/10)
- AHDC1: AHDC1-related intellectual disability - obstructive sleep apnea - mild dysmorphism syndrome (OMIM:615829, 4/5)
- AIP: Acromegaly (ORPHA:963, very frequent)
- AMMECR1: Alport syndrome-intellectual disability-midface hypoplasia-elliptocytosis syndrome (ORPHA:86818, frequent)
- AMOTL1: craniofaciocardiohepatic syndrome (OMIM:621192, 2/2)
- ARID2: Coffin-Siris syndrome 6 (OMIM:617808, 2/2)
- ARX: corpus callosum agenesis-abnormal genitalia syndrome (OMIM:300004)
- ASXL1 (ASXL transcriptional regulator 1): Bohring-Opitz syndrome (OMIM:605039)
- ATRX (ATRX chromatin remodeler): intellectual disability-hypotonic facies syndrome, X-linked, 1 (OMIM:309580); alpha-thalassemia/impaired intellectual development syndrome, X-linked (OMIM:301040)
- BCL11A: 2p15p16.1 microdeletion syndrome (ORPHA:261349, frequent)
- BCORL1: Shukla-Vernon syndrome (OMIM:301029)
- BRF1: cerebellar-facial-dental syndrome (OMIM:616202, 6/6); Cerebellar-facial-dental syndrome (ORPHA:444072, occasional)
- CCDC88A: PEHO-like syndrome (OMIM:617507, 3/3)
- CCNK: intellectual developmental disorder with hypertelorism and distinctive facies (OMIM:618147, 1/4)
- CDC42: Takenouchi-Kosaki syndrome (OMIM:616737); Takenouchi-Kosaki syndrome (ORPHA:487796, occasional)
- CDC42BPB: Chilton-Okur-Chung neurodevelopmental syndrome (OMIM:619841, 2/14)
- CDKL5: developmental and epileptic encephalopathy, 2 (OMIM:300672)
- CHD4: Sifrim-Hitz-Weiss syndrome (OMIM:617159)
- CHST14: Musculocontractural Ehlers-Danlos syndrome (ORPHA:2953, frequent)
- CLP1: pontocerebellar hypoplasia type 10 (OMIM:615803, 2/2)
- CNOT3: intellectual developmental disorder with speech delay, autism, and dysmorphic facies (OMIM:618672, 3/16)
- COL12A1: Myopathic Ehlers-Danlos syndrome (ORPHA:536516, occasional)
- COPB1: Baralle-Macken syndrome (OMIM:619255, 2/2)
- CPT2 (carnitine palmitoyltransferase 2): carnitine palmitoyl transferase II deficiency, neonatal form (OMIM:608836)
- CRELD1: Jeffries-Lakhani neurodevelopmental syndrome (OMIM:620771, 1/18)
- CRLF1: Cold-induced sweating syndrome 1 (OMIM:272430)
- CTCF: CTCF-related neurodevelopmental disorder (OMIM:615502, 2/46)
- DDX6: intellectual developmental disorder with impaired language and dysmorphic facies (OMIM:618653, 2/4)
- DHRS3: craniosynostosis-scoliosis syndrome (OMIM:621499, 1/1)
- DHX30: neurodevelopmental disorder with severe motor impairment and absent language (OMIM:617804, 2/12)
- DLX5: split hand-foot malformation 1 with sensorineural hearing loss (OMIM:220600, 1/2)
- DOCK3: neurodevelopmental disorder with impaired intellectual development, hypotonia, and ataxia (OMIM:618292)
- DONSON: Meier-Gorlin syndrome 10 (OMIM:621528, 1/1)
- DPH5: neurodevelopmental disorder with short stature, prominent forehead, and feeding difficulties (OMIM:620070, 4/4)
- DPYSL5: Ritscher-Schinzel syndrome 4 (OMIM:619435, 1/6)
- DSE: Musculocontractural Ehlers-Danlos syndrome (ORPHA:2953, frequent)
- DYRK1A (dual specificity tyrosine phosphorylation regulated kinase 1A): Intellectual disability syndrome due to a DYRK1A point mutation (ORPHA:464311, occasional); DYRK1A-related intellectual disability syndrome due to 21q22.13q22.2 microdeletion (ORPHA:268261, frequent); DYRK1A-related intellectual disability syndrome (OMIM:614104, 1/2)
- EBF3: hypotonia, ataxia, and delayed development syndrome (OMIM:617330, 2/8); Distal deletion 10q syndrome (ORPHA:96148, occasional)
- ECE1: Hirschsprung disease, cardiac defects, and autonomic dysfunction (OMIM:613870, 1/1)
- EHMT1: Kleefstra syndrome due to a point mutation (ORPHA:261652, very rare)
- EIF2S3: MEHMO syndrome (ORPHA:85282, frequent)
- ELFN1: Dursun-Ozgul neurodevelopmental syndrome (OMIM:621344, 1/1)
- EXOC6B: spondyloepimetaphyseal dysplasia with joint laxity, type 3 (OMIM:618395)
- EXOSC5: cerebellar ataxia, brain abnormalities, and cardiac conduction defects (OMIM:619576, 2/2)
- FBXO11 (F-box protein 11): intellectual developmental disorder with dysmorphic facies and behavioral abnormalities (OMIM:618089, 1/20)
- FBXO22: Tayoun-Maawali syndrome (OMIM:621184, 3/15)
- FEM1B: neurodevelopmental disorder with behavioral, ear, and skeletal abnormalities (OMIM:621263, 1/5)
- FIG4: Yunis-Varon syndrome (ORPHA:3472, frequent); Yunis-Varon syndrome (OMIM:216340, 2/2)
- GATA2: deafness-lymphedema-leukemia syndrome (OMIM:614038, occasional)
- GATA4: 8p23.1 microdeletion syndrome (ORPHA:251071, frequent)
- GJA1: Erythrokeratodermia variabilis (ORPHA:317, occasional)
- GJB3: Erythrokeratodermia variabilis (ORPHA:317, occasional)
- GJB4: Erythrokeratodermia variabilis (ORPHA:317, occasional)
- GNAI1: neurodevelopmental disorder with hypotonia, impaired speech, and behavioral abnormalities (OMIM:619854, 9/24)
- GNB1: intellectual developmental disorder, autosomal dominant 42 (OMIM:616973, 1/13)
- GNB2: neurodevelopmental disorder with hypotonia and dysmorphic facies (OMIM:619503, 1/1)
- GPR101: Acromegaly (ORPHA:963, very frequent)
- GTPBP1: neurodevelopmental disorder with characteristic facial and ectodermal features and tetraparesis 1 (OMIM:620888, 2/3)
- GTPBP2: Jaberi-Elahi syndrome (OMIM:617988, 7/14)
- H3-3A: Bryant-Li-Bhoj neurodevelopmental syndrome 1 (OMIM:619720, 3/33)
- H3-3B (H3.3 histone B): Bryant-Li-Bhoj neurodevelopmental syndrome 2 (OMIM:619721, 3/13)
- H4C5: Tessadori-Van Haaften neurodevelopmental syndrome 3 (OMIM:619950, 1/17)
- HDAC8: Wilson-Turner syndrome (ORPHA:3459, very frequent)
- HEATR3: Diamond-Blackfan anemia 21 (OMIM:620072, 2/6)
- HECTD4: neurodevelopmental disorder with seizures, spasticity, and complete or partial agenesis of the corpus callosum (OMIM:620250, 1/7)
- HIVEP2: intellectual developmental disorder, autosomal dominant 43 (OMIM:616977, 2/3)
- HUWE1: intellectual developmental disorder, X-linked, syndromic, Turner type (OMIM:309590)
- IARS2: cataract-growth hormone deficiency-sensory neuropathy-sensorineural hearing loss-skeletal dysplasia syndrome (OMIM:616007)
- INPPL1: Opsismodysplasia (ORPHA:2746, very frequent)
- IRX5: craniofacial dysplasia - osteopenia syndrome (OMIM:611174, 2/5)
- JKAMP: neurodevelopmental disorder with seizures and impaired intellectual and language development (OMIM:621533, 1/1)
- KATNB1: lissencephaly 6 with microcephaly (OMIM:616212, 1/5)
- KCNE5 (potassium voltage-gated channel subfamily E regulatory subunit 5): Alport syndrome-intellectual disability-midface hypoplasia-elliptocytosis syndrome (ORPHA:86818, frequent)
- KDM1A: palatal anomalies-widely spaced teeth-facial dysmorphism-developmental delay syndrome (OMIM:616728); Palatal anomalies-widely spaced teeth-facial dysmorphism-developmental delay syndrome (ORPHA:477993, occasional)
- KDM2B (lysine demethylase 2B): neurodevelopmental disorder with congenital cardiac defects and variable renal and ocular abnormalities (OMIM:621474, 1/1)
- KDM5C: KDM5C-related syndromic X-linked intellectual disability (ORPHA:85279, occasional)
- KDSR: Erythrokeratodermia variabilis (ORPHA:317, occasional)
- KIF1A: Hereditary sensory and autonomic neuropathy type 2 (ORPHA:970, very frequent)
- KIF7: acrocallosal syndrome (OMIM:200990, occasional); Macrocephaly with Multiple Epiphyseal Dysplasia and Distinctive Facies (OMIM:607131, 5/5)
- KIFBP: Goldberg-Shprintzen syndrome (OMIM:609460)
- KMT2A (lysine methyltransferase 2A): Wiedemann-Steiner syndrome (ORPHA:319182, frequent); Wiedemann-Steiner syndrome (OMIM:605130, 6/11)
- KMT2C: Kleefstra syndrome due to a point mutation (ORPHA:261652, very rare)
- KMT2E: O'Donnell-Luria-Rodan syndrome (OMIM:618512)
- LAS1L (LAS1 like ribosome biogenesis factor): Wilson-Turner syndrome (ORPHA:3459, very frequent); Wilson-Turner syndrome (OMIM:309585, 5/14)
- LMNB2: microcephaly 27, primary, autosomal dominant (OMIM:619180, 1/5)
- LRRC7 (leucine rich repeat containing 7): autosomal dominant intellectual developmental disorder 77 (OMIM:621415, 2/17)
- MAF (MAF bZIP transcription factor): Aymé-Gripp syndrome (ORPHA:1272, frequent); Ayme-Gripp syndrome (OMIM:601088, occasional)
- MAGEL2: Schaaf-Yang syndrome (OMIM:615547)
- MAP1B: periventricular nodular heterotopia 9 (OMIM:618918, 1/1)
- MAPK1: Noonan syndrome 13 (OMIM:619087, 2/7)
- MAPRE2 (microtubule associated protein RP/EB family member 2): skin creases, congenital symmetric circumferential, 2 (OMIM:616734, 1/4)
- MED16: Guillouet-Gordon syndrome (OMIM:621220, 2/2)
- MTHFS: neurodevelopmental disorder with microcephaly, epilepsy, and hypomyelination (OMIM:618367, 1/2)
- MYMK: Carey-Fineman-Ziter syndrome 1 (OMIM:254940)
- MYOD1: myopathy, congenital, with diaphragmatic defects, respiratory insufficiency, and dysmorphic facies (OMIM:618975, 1/3)
- NAA80: auroneurodental syndrome (OMIM:620830, 1/2)
- NDC1: neurodevelopmental disorder with achalasia, polyneuropathy, and alacrima (OMIM:621328, 3/3)
- NR2F1: Optic atrophy-intellectual disability syndrome (ORPHA:401777, occasional); Bosch-Boonstra-Schaaf optic atrophy syndrome (OMIM:615722, 2/6)
- ODC1: Global developmental delay-alopecia-macrocephaly-facial dysmorphism-structural brain anomalies syndrome (ORPHA:544488, occasional)
- OTUD6B: intellectual developmental disorder with dysmorphic facies, seizures, and distal limb anomalies (OMIM:617452); Early-onset seizures-distal limb anomalies-facial dysmorphism-global developmental delay syndrome (ORPHA:505237, frequent)
- PAX1: otofaciocervical syndrome 2 (OMIM:615560, occasional)
- PCGF2: turnpenny-fry syndrome (OMIM:618371, 1/2)
- PHF21A: intellectual developmental disorder with behavioral abnormalities and craniofacial dysmorphism with or without seizures (OMIM:618725, 3/7)
- PHF6: Borjeson-Forssman-Lehmann syndrome (ORPHA:127, very frequent); Borjeson-Forssman-Lehmann syndrome (OMIM:301900)
- PHIP: PHIP-related behavioral problems-intellectual disability-obesity-dysmorphic features syndrome (ORPHA:589905, frequent); PHIP-related behavioral problems-intellectual disability-obesity-dysmorphic features syndrome (OMIM:617991)
- PIGA: NEURODEVELOPMENTAL DISORDER WITH EPILEPSY AND HEMOCHROMATOSIS (OMIM:301072, 1/6); multiple congenital anomalies-hypotonia-seizures syndrome 2 (OMIM:300868, 1/1)
- PIGB: developmental and epileptic encephalopathy, 80 (OMIM:618580)
- PIGN: Multiple congenital anomalies-hypotonia-seizures syndrome (ORPHA:280633, frequent)
- PIGV: hyperphosphatasia with impaired intellectual development syndrome 1 (OMIM:239300)
- PRIM1: primordial dwarfism-immunodeficiency-lipodystrophy syndrome (OMIM:620005, 5/5)
- PRKAR1B: Marbach-Schaaf neurodevelopmental syndrome (OMIM:619680, 1/6)
- PRR12: neuroocular syndrome 1 (OMIM:619539, 1/3)
- PSMD12 (proteasome 26S subunit, non-ATPase 12): Stankiewicz-Isidor syndrome (OMIM:617516, 1/6)
- PUM1: neurodevelopmental disorder with motor abnormalities, seizures, and facial dysmorphism (OMIM:620719, 2/2)
- RAB11B: neurodevelopmental disorder with ataxic gait, absent speech, and decreased cortical white matter (OMIM:617807, 5/5)
- RBSN: congenital myelofibrosis with anemia, neutropenia, developmental delay, and ocular abnormalities (OMIM:620939, 1/3)
- REL: 2p15p16.1 microdeletion syndrome (ORPHA:261349, frequent)
- RETREG1: Hereditary sensory and autonomic neuropathy type 2 (ORPHA:970, very frequent)
- RNF13: RNF13-related severe early-onset epileptic encephalopathy (ORPHA:544503, occasional)
- RNU4-2: neurodevelopmental disorder with hypotonia, brain anomalies, distinctive facies, and absent language (OMIM:620851, 2/49)
- RPL10: X-linked intellectual disability-cerebellar hypoplasia-spondylo-epiphyseal dysplasia syndrome (ORPHA:459070, occasional); intellectual developmental disorder, X-linked, syndromic 35 (OMIM:300998, 1/3); X-linked microcephaly-growth retardation-prognathism-cryptorchidism syndrome (ORPHA:435938, frequent)
- RPS6KA3: Coffin-Lowry syndrome (OMIM:303600, 1/1); Symptomatic form of Coffin-Lowry syndrome in female carriers (ORPHA:276630, very frequent); Coffin-Lowry syndrome (ORPHA:192, very frequent)
- RUNX2: Cleidocranial dysplasia (ORPHA:1452, occasional)
- RUSC2: intellectual developmental disorder, autosomal recessive 61 (OMIM:617773, 1/3)
- SCARF2: van den Ende-Gupta syndrome (OMIM:600920, 4/4)
- SCN9A: Hereditary sensory and autonomic neuropathy type 2 (ORPHA:970, very frequent)
- SETD1B: intellectual developmental disorder with seizures and language delay (OMIM:619000, 1/3)
- SIM1 (SIM bHLH transcription factor 1): 6q16 microdeletion syndrome (ORPHA:171829, occasional)
- SLC12A6: agenesis of the corpus callosum with peripheral neuropathy (OMIM:218000)
- SLC13A1: hyposulfatemia with skeletal dysplasia (OMIM:621654, 1/1)
- SLC25A12: developmental and epileptic encephalopathy, 39 (OMIM:612949, 2/2)
- SLC25A46: neuropathy, hereditary motor and sensory, type 6B (OMIM:616505)
- SLC32A1 (solute carrier family 32 member 1): developmental and epileptic encephalopathy 114 (OMIM:620774, 1/4)
- SLC39A13: SLC39A13-related spondylodysplastic Ehlers-Danlos syndrome (ORPHA:157965, frequent); Ehlers-Danlos syndrome, spondylodysplastic type, 3 (OMIM:612350)
- SLC4A10: neurodevelopmental disorder with hypotonia and characteristic brain abnormalities (OMIM:620746, 1/5)
- SLC6A1: Proximal 3p25.3 microdeletion syndrome (ORPHA:435638, occasional)
- SLC6A11: Proximal 3p25.3 microdeletion syndrome (ORPHA:435638, occasional)
- SMARCA2: blepharophimosis-impaired intellectual development syndrome (OMIM:619293, 8/14)
- SMARCAD1: BASAN syndrome (OMIM:129200); palmoplantar keratoderma-sclerodactyly syndrome (OMIM:181600)
- SMC1A: developmental and epileptic encephalopathy, 85, with or without midline brain defects (OMIM:301044, 1/10)
- SNIP1: psychomotor retardation, epilepsy, and craniofacial dysmorphism (OMIM:614501, 20/37)
- SPEN: Radio-Tartaglia syndrome (OMIM:619312, 2/32)
- SPOP: Nabais Sa-de Vries Syndrome, Type 2 (OMIM:618829, 1/5)
- SUPT16H: neurodevelopmental disorder with dysmorphic facies and thin corpus callosum (OMIM:619480, 1/5)
- SVBP: neurodevelopmental disorder with ataxia, hypotonia, and microcephaly (OMIM:618569, 1/8)
- TBCK: hypotonia, infantile, with psychomotor retardation and characteristic facies 3 (OMIM:616900, 1/2)
- TCF20 (transcription factor 20): developmental delay with variable intellectual impairment and behavioral abnormalities (OMIM:618430)
- TCF4 (transcription factor 4): Pitt-Hopkins syndrome (OMIM:610954); Pitt-Hopkins syndrome (ORPHA:2896, very frequent)
- TELO2: TELO2-related intellectual disability-neurodevelopmental disorder (ORPHA:488642, occasional)
- TFE3: intellectual developmental disorder, X-linked, syndromic, with pigmentary mosaicism and coarse facies (OMIM:301066, 1/2)
- TNNT3: arthrogryposis, distal, type 2B2 (OMIM:618435)
- TP53RK: Galloway-Mowat syndrome 4 (OMIM:617730)
- TRA2B: Ramond-Elliott neurodevelopmental syndrome (OMIM:621421, 1/7)
- TRAPPC9: Intellectual disability-obesity-brain malformations-facial dysmorphism syndrome (ORPHA:352530, very frequent)
- TRIO (trio Rho guanine nucleotide exchange factor): intellectual developmental disorder, autosomal dominant 63, with macrocephaly (OMIM:618825, 2/8); intellectual developmental disorder, autosomal dominant 44, with microcephaly (OMIM:617061, 9/19); Micrognathia-recurrent infections-behavioral abnormalities-mild intellectual disability syndrome (ORPHA:476126, frequent)
- TRPM3 (transient receptor potential cation channel subfamily M member 3): neurodevelopmental disorder with hypotonia, dysmorphic facies, and skeletal anomalies, with or without seizures (OMIM:620224, 1/7)
- UNC80: hypotonia, infantile, with psychomotor retardation and characteristic facies 2 (OMIM:616801)
- USP9X: X-linked female restricted facial dysmorphism-short stature-choanal atresia-intellectual disability (ORPHA:480880, occasional); intellectual developmental disorder, X-linked 99, syndromic, female-restricted (OMIM:300968)
- VAC14: Yunis-Varon syndrome (ORPHA:3472, frequent)
- VPS13B: Cohen syndrome (OMIM:216550, 2/2); Cohen syndrome (ORPHA:193, very frequent)
- WASF1: neurodevelopmental disorder with absent language and variable seizures (OMIM:618707, 2/4)
- WNK1 (WNK lysine deficient protein kinase 1): Hereditary sensory and autonomic neuropathy type 2 (ORPHA:970, very frequent)
- XPO1: 2p15p16.1 microdeletion syndrome (ORPHA:261349, frequent)
- ZFX: intellectual developmental disorder, X-linked, syndromic 37 (OMIM:301118, 1/18)
- ZMIZ1: neurodevelopmental disorder with dysmorphic facies and distal skeletal anomalies (OMIM:618659)
- ZMYM2: neurodevelopmental-craniofacial syndrome with variable renal and cardiac abnormalities (OMIM:619522, 1/19)
- ZNHIT3: PEHO syndrome (ORPHA:2836, very frequent); PEHO syndrome (OMIM:260565)

Phenotype: Tapered finger
The gradual reduction in girth of the finger from proximal to distal.
Identifier: HP:0001182
Synonyms: Distally tapering fingers; Tapered fingertips; Tapering fingers
Parent terms: is a Long fingers
